Gene list: GOBP_REGULATION_OF_CELL_ACTIVATION
Species: Homo sapiens
Database: MSigDB 2026.2.Hs, GO biological process
Description: regulation of cell activation
Exact source: GO:0050865

Members (578):
ABL1, ABL2, ACTA2, ACTB, ACTL6A, ACTL6B, ADAM8, ADAMTS18, ADGRG1, AGER, AHR, AIF1, AKIRIN2, AKT1, ALOX12, AMBRA1, ANXA1, AP3B1, APOE, APP, ARG1, ARG2, ARID1A, ARID1B, ARID2,
ASCL2, ATM, AXL, B2M, BANK1, BATF, BCL2, BCL6, BMI1, BMP4, BPI, BRD2, BRD4, BRD7, BTK, BTLA, BTN2A2, C1QTNF1, CALHM2, CAMK4, CAPN3, CARD11, CAV1, CBFB, CBL,
CBLB, CCDC88B, CCL19, CCL2, CCL21, CCL3, CCL5, CCR2, CCR7, CD160, CD19, CD1D, CD2, CD200, CD209, CD22, CD226, CD24, CD27, CD274, CD276, CD28, CD300A, CD300LF, CD320,
CD33, CD38, CD3E, CD4, CD40LG, CD46, CD47, CD5, CD55, CD6, CD69, CD70, CD74, CD80, CD81, CD84, CD86, CD9, CDKN2A, CEACAM1, CEBPA, CEBPB, CELA2A, CELA2B, CHRNB2,
CLC, CLCF1, CLEC12A, CLEC4D, CLEC7A, CLECL1, CLNK, CLPTM1, CNR2, CR1, CRLF2, CRTAM, CSK, CST7, CTLA4, CTSG, CUL4A, CUL4B, CX3CL1, CYGB, CYRIB, DAPL1, DCAF15, DDA1, DDB1,
DDR2, DDRGK1, DLG5, DOCK8, DPP4, DUSP10, DUSP3, EBI3, EMILIN1, EMILIN2, ENPP3, EP300, EPHB2, EPO, F11R, F2, FADD, FAM76B, FANCA, FBXO38, FCER1G, FCGR2B, FCGR3A, FCHO1, FCRL3,
FER, FGF10, FGL1, FGR, FLNA, FLOT2, FLT3LG, FN1, FOXJ1, FOXN1, FOXO3, FOXP3, FUNDC2, FYN, GAL, GAS6, GATA3, GCLC, GLI2, GLI3, GLMN, GNAQ, GNRH1, GP1BA, GP1BB,
GP5, GP6, GP9, GPER1, GPNMB, GPR137B, GPR183, GPR65, GRN, HAVCR1, HAVCR2, HFE, HHLA2, HLA-A, HLA-DMA, HLA-DMB, HLA-DOA, HLA-DOB, HLA-DPA1, HLA-DPB1, HLA-DQA1, HLA-DQA2, HLA-DQB1, HLA-DQB2, HLA-DRA,
HLA-DRB1, HLA-DRB3, HLA-DRB4, HLA-DRB5, HLA-E, HLA-G, HMCES, HMGB1, HRG, HSPD1, HSPH1, HTR2A, ICOS, ICOSLG, ID2, IFNA2, IFNB1, IFNL1, IGF1, IGF2, IGFBP2, IHH, IKZF3, IL10, IL12A,
IL12B, IL12RB1, IL12RB2, IL13, IL15, IL16, IL18, IL1A, IL1B, IL2, IL21, IL23A, IL23R, IL27, IL27RA, IL2RA, IL2RG, IL31RA, IL33, IL33R, IL36B, IL4, IL4I1, IL4R, IL5,
IL6, IL6R, IL6ST, IL7, IL7R, ILDR2, INHA, INHBA, INPP5D, IRF1, IRF4, IRGM, IRS2, JAK2, JAK3, JUNB, JUND, KARS1, KAT2A, KAT5, KCNK18, KLHL22, KLHL25, KLRC1, KLRC2,
KLRC3, KLRC4-KLRK1, KLRD1, KLRK1, KMT5B, KMT5C, LAG3, LAPTM5, LAT, LAX1, LBP, LCK, LDLR, LEF1, LEP, LGALS1, LGALS3, LGALS9, LGALS9B, LGALS9C, LILRA2, LILRA5, LILRB1, LILRB2, LILRB4,
LOXL3, LRFN5, LRRK2, LST1, LYN, MAD2L2, MALT1, MAP3K8, MAPK8IP1, MCUB, MDK, MEF2C, METTL14, METTL3, MFHAS1, MFSD2B, MICA, MIF, MILR1, MIR125A, MIR130A, MIR142, MIR145, MIR181B1, MIR181C,
MIR185, MIR21, MIR27A, MIR30B, MIR92A1, MLH1, MMP14, MMP8, MMRN1, MNDA, MPL, MSH2, MTOR, MYB, MYO18A, MZB1, NCK1, NCK2, NCKAP1L, NECTIN2, NEDD9, NFAM1, NFATC2, NFKBID, NFKBIZ,
NKAP, NLRP3, NOD2, NOS3, NR1D1, NR1H3, NR4A3, NR5A2, OPA1, PAG1, PARP3, PAXIP1, PBRM1, PCID2, PCK1, PDCD1, PDCD1LG2, PDGFA, PDGFB, PDGFRA, PDPK1, PDPN, PEAR1, PHF10, PIBF1,
PIK3CD, PIK3R6, PJA2, PLA2G10, PLA2G2A, PLA2G2D, PLA2G2F, PLA2G4A, PLA2G5, PLEK, PLPP6, PLSCR1, PMS2, PNP, PPP2R3C, PPP3CA, PRDM1, PRELID1, PRKAA1, PRKAR1A, PRKCA, PRKCD, PRKCQ, PRKCZ, PRKDC,
PRKG1, PRLR, PRNP, PSG9, PSMA1, PSMA2, PSMA3, PSMA4, PSMA5, PSMA6, PSMA7, PSMB1, PSMB10, PSMB2, PSMB3, PSMB4, PSMB8, PSMB9, PTPN11, PTPN2, PTPN22, PTPN6, PTPRC, PTPRE, PYCARD,
RAC2, RAG1, RAG2, RARA, RASAL3, RASGRP1, RBX1, RC3H1, RC3H2, RHOA, RHOH, RIF1, RIPK3, RIPOR2, RPS6KA1, RUNX1, RUNX3, SAMSN1, SART1, SASH3, SCRIB, SDC4, SELP, SERPINE2, SFRP1,
SH2B3, SH3KBP1, SH3RF1, SHH, SHLD1, SHLD2, SHLD3, SHPK, SIRPA, SIRPB1, SIRPG, SIT1, SLAMF1, SLAMF8, SLC15A4, SLC4A2, SLC7A1, SLC7A2, SMAD7, SMARCA2, SMARCA4, SMARCB1, SMARCC1, SMARCC2, SMARCD1,
SMARCD2, SMARCD3, SMARCE1, SOCS1, SOCS5, SOD1, SOX11, SOX12, SOX13, SOX15, SOX4, SPACA3, SPHK1, SPHK2, SPI1, SPINK5, SPN, SRC, STAP1, STAT5A, SUPT6H, SVEP1, SYK, SYT11, TAC1,
TACR1, TAFA3, TARM1, TBX21, TCF3, TCF7, TEC, TESPA1, TFRC, TGFB1, TGFBR2, THBD, THBS1, THEMIS2, THY1, TIGIT, TIPE2, TIRAP, TLR4, TLR6, TLR9, TMEM131L, TMIGD2, TMX1, TNF,
TNFAIP3, TNFRSF13B, TNFRSF13C, TNFRSF14, TNFRSF1B, TNFRSF21, TNFRSF4, TNFSF11, TNFSF13, TNFSF13B, TNFSF14, TNFSF18, TNFSF4, TNFSF8, TNFSF9, TNIP2, TOX, TP53BP1, TRAF6, TREM2, TSLP, TTBK1, TWSG1, TYK2, TYROBP,
UFL1, VAV1, VAV3, VCAM1, VNN1, VPS33B, VSIG4, VSIR, VTCN1, WNT5A, XBP1, XCL1, XRCC6, YES1, YWHAG, ZAP70, ZBTB1, ZBTB16, ZBTB7B, ZC3H12A, ZC3H8, ZFP36L1, ZFP36L2, ZMIZ1, ZNF335,
ZNF683, ZP3, ZP4
